abnormal skeleton physiology
Mus musculus, Mouse Genome Informatics, Mammalian Phenotype annotations of single-gene genotypes

any functional anomaly of the bony framework of the body

Identifier: MP:0001533
Synonyms: abnormal bone/ skeleton physiology; bone/ skeletal physiology abnormalities
Parent terms: is a skeleton phenotype
Child terms with annotated genes: abnormal bone strength (75); abnormal bone remodeling (179); abnormal bone healing (13); osteomyelitis (8); abnormal bone ossification (404); abnormal bone stiffness (14); enthesitis (2); abnormal tendon physiology (6); abnormal joint physiology (147); abnormal cartilage physiology (43); abnormal tooth physiology (5)
Further genes annotated only to more specific terms: 604

Genes whose perturbation gives this phenotype (40):
- Ncor2 (nuclear receptor co-repressor 2): Ncor2<tm1Rev>/Ncor2<tm1Rev> PMID:24191050
- Inpp5d (inositol polyphosphate-5-phosphatase D): Inpp5d<tm1Rkh>/Inpp5d<tm1Rkh> PMID:12161749
- Sh3bp2 (SH3-domain binding protein 2): Sh3bp2<tm1Bjro>/Sh3bp2<tm1Bjro> PMID:17218256
- Cnmd (chondromodulin): Cnmd<tm1Ska>/Cnmd<tm1Ska> PMID:12509461
- Col2a1 (collagen, type II, alpha 1): Col2a1<Lpk>/Col2a1<+> PMID:22028304
- Tnfsf11 (tumor necrosis factor (ligand) superfamily, member 11): Tnfsf11<tm1(TNFSF11)Kost>/Tnfsf11<tm1(TNFSF11)Kost> PMID:19016581
- Suco (SUN domain containing ossification factor): Suco<Gt(KST050)Byg>/Suco<Gt(KST050)Byg> PMID:20440000
- Khdrbs1 (KH domain containing, RNA binding, signal transduction associated 1): Khdrbs1<tm1Rchd>/Khdrbs1<tm1Rchd> PMID:16362077
- Apoe (apolipoprotein E): Apoe<tm1Unc>/Apoe<tm1Unc> PMID:15647822
- Mir140 (microRNA 140): Mir140<tm1.1Asah>/Mir140<tm1.1Asah> PMID:20466812
- Tnfrsf11b (tumor necrosis factor receptor superfamily, member 11b (osteoprotegerin)): Tnfrsf11b<tm1Khs>/Tnfrsf11b<tm1Khs> PMID:16564235
- Smad3 (SMAD family member 3): Smad3<tm1Cxd>/Smad3<tm1Cxd> PMID:11285272
- Cd47 (CD47 antigen (Rh-related antigen, integrin-associated signal transducer)): Cd47<tm1Fpl>/Cd47<tm1Fpl> PMID:19276363
- P2rx7 (purinergic receptor P2X, ligand-gated ion channel, 7): P2rx7<tm1Gab>/P2rx7<tm1Gab> PMID:12677010
- Zmpste24 (zinc metallopeptidase, STE24): Zmpste24<tm1Sgy>/Zmpste24<tm1Sgy> PMID:12235369
- Pstpip2 (proline-serine-threonine phosphatase-interacting protein 2): Pstpip2<m1Bcs>/Pstpip2<m1Bcs> PMID:22646813
- Gulp1 (GULP, engulfment adaptor PTB domain containing 1): Gulp1<tm1.2Kimj>/Gulp1<tm1.2Kimj> PMID:36870066
- Enpp1 (ectonucleotide pyrophosphatase/phosphodiesterase 1): Enpp1<ttw>/Enpp1<ttw> PMID:9359030
- Col12a1 (collagen, type XII, alpha 1): Col12a1<tm1Debi>/Col12a1<tm1Debi> PMID:21670218
- Gsk3b (glycogen synthase kinase 3 beta): Gsk3b<tm1Jrw>/Gsk3b<+> PMID:17786208
- Frzb (frizzled-related protein): Frzb<tm1.1Fplu>/Frzb<tm1.1Fplu> PMID:18050203
- Mmp14 (matrix metallopeptidase 14 (membrane-inserted)): Mmp14<tm1Hbh>/Mmp14<tm1Hbh> PMID:10520996; Mmp14<tm1Ski>/Mmp14<tm1Ski> PMID:16926191
- Il10 (interleukin 10): Il10<tm1Cgn>/Il10<tm1Cgn> PMID:15362035
- Ctsk (cathepsin K): Ctsk<tm1Ypl>/Ctsk<tm1Ypl> PMID:17210673
- fpw: fpw/fpw PMID:19513787
- Esr1 (estrogen receptor 1 (alpha)): Esr1<tm1.1Mma>/Esr1<tm1.1Mma> PMID:21444817; Esr1<tm1Arnal>/Esr1<tm1Arnal> PMID:21444817; Esr1<tm1.1Ohl>/Esr1<tm1.1Ohl> PMID:21444817
- Ccn3 (cellular communication network factor 3): Ccn3<tm1.1Ecan>/Ccn3<tm1.1Ecan> PMID:19934377
- Terc (telomerase RNA component): Terc<tm1Rdp>/Terc<tm1Rdp> PMID:24626990
- Gulo (gulonolactone (L-) oxidase): Gulo<sfx>/Gulo<sfx> PMID:11062347
- Sparc (secreted acidic cysteine rich glycoprotein): Sparc<tm1Hwe>/Sparc<tm1Hwe> PMID:10749571
- Csf1r (colony stimulating factor 1 receptor): Csf1r<tm1Ers>/Csf1r<tm1Ers> PMID:15312244
- Adipoq (adiponectin, C1Q and collagen domain containing): Adipoq<tm1Ish>/Adipoq<tm1Ish> PMID:23684624
- Pls3 (plastin 3 (T-isoform)): Pls3<tm1d(EUCOMM)Wtsi>/Pls3<tm1d(EUCOMM)Wtsi> PMID:30204862; Pls3<tm1d(EUCOMM)Wtsi>/Y PMID:30204862
- Fzd9 (frizzled class receptor 9): Fzd9<tm1Uta>/Fzd9<tm1Uta> PMID:21402791
- Pcolce (procollagen C-endopeptidase enhancer protein): Pcolce<tm1Dgr>/Pcolce<tm1Dgr> PMID:16354695
- hl (hair loss): hl/hl PMID:13715315
- Mepe (matrix extracellular phosphoglycoprotein with ASARM motif (bone)): Mepe<tm1Tbrw>/Mepe<tm1Tbrw> PMID:12421822
- Nr1h2 (nuclear receptor subfamily 1, group H, member 2): Nr1h2<tm1Dgen>/Nr1h2<tm1Dgen> PMID:20133709
- Gsn (gelsolin): Gsn<tm1Djk>/Gsn<tm1Djk> PMID:10684249
- Glg1 (golgi apparatus protein 1): Glg1<tm1Brle>/Glg1<tm1Brle> PMID:20530870
